microRNA: rco-miR171c
Species: Mus musculus
Database: DIANA-TarBase v9

Targets supported by HITS-CLIP (9):
- Thap12 (THAP domain containing 12)
- Cpsf6 (cleavage and polyadenylation specific factor 6)
- Hjurp (Holliday junction recognition protein)
- Ahcyl2 (S-adenosylhomocysteine hydrolase-like 2)
- F2rl2 (coagulation factor II thrombin receptor like 2)
- Sash3 (SAM and SH3 domain containing 3)
- Dgkd (diacylglycerol kinase, delta)
- Cd200r1 (CD200 receptor 1)
- Vcp (valosin containing protein)
